ESX1 (ESX homeobox 1)
Homo sapiens, ChEA3 tissue library, upper GI

Content: genes co-expressed with the factor in samples of this tissue

Co-expressed genes (300):
AC004231.7, RP11-402P6.12, TAFA3, ARB2BP, KRT85, KRT34, NKX1-2, OLR1, SPANXD, FN1, ARL14EPL, KRT81, KRT18P28, APOBEC3B, RP11-432M8.8, CRYGC, THAP12P8, RP11-57B24.1, RP1-186E20.1, EFHD2, RP11-402P6.15, RP11-402P6.13, ADRA1B, GARIN1B, IL37,
PLAU, IL1A, KRT83, INHA, FOXI1, TMEFF1, CYP24A1, BIRC7, RP11-34P13.16, PSPHP1, MYOF, RP11-1223D19.5, IL38, LDHA, KRT18P45, PLA2G2F, CYP2F2P, RP11-8H2.1, MYH9, SPANXA1, SPANXA2, RP11-95M15.2, VOPP1, RP11-88I21.1, ANXA2P1,
RP11-96O20.4, CHCHD2P2, FLNB, ARHGAP42P2, AC018641.7, MSN, CRYBB2, KRT8P14, RP11-564C24.1, TAS2R38, CHCHD2P8, ARTN, ISY1-RAB43, PPIAP9, EGFR, RP4-663N10.2, BNIP3P11, OAS3, TRIM6-TRIM34, PKM, CCT5, CDH3, MYBL2, RP11-819M15.2, KRT8P8,
CTB-52I2.4, AC078899.1, GTF2IP5, SCD, CARD11, CYCSP39, RP11-5P18.10, KRT8P13, C1QL4, SSU72L5, GAPDH, RP11-540B6.2, IFNL3, HSPE1P3, CATSPER1, AC002985.3, HK2P1, RP11-831F12.3, IGFL1P1, SRP9P1, ALX4, ARF3, TMED10P2, CHRM4, POLD2P1,
AL021546.6, KRT8P23, RP11-550F7.1, KLK6, PTGES, LLNLR-304A6.2, TLX1, ANLN, KRT87P, B4GALT5, CXADRP2, HDGF, IFNL1, KRT18, ST13P12, FSCN1, SSU72L2, CCT5P2, EEF1A2, WNT8B, PDIA3, LIMK1, HOXD11, KRT8P32, GJA3,
AC254995.1, EIF5A, SPANXC, RP4-730K3.3, MATN3, ALG1L6P, LL0XNC01-116E7.4, NEK2P4, NSUN2, AC090945.1, RP11-571M6.15, YBX1P2, RP5-961K14.1, GAPDHP69, RP11-761N21.2, ACTBP1, LPCAT1, PLS3, RP4-641G12.4, TNFSF18, KRT7, RP11-201K10.3, CHCHD2, NUTM2F, RP11-565P22.6,
YWHAG, MTX1LP, CDC25B, HNRNPA1P26, RP3-323B6.1, UGT1A6, LTA, RP11-146E13.5, KRT8P5, IQCJ-SCHIP1, CEP55, CGB8, ELFN2, IRAK1, VDAC1P1, TSSK6, LAMA3, MMP14, MYO1B, RP11-500M8.7, RANP1, NRG1, KRT80, ABHD17AP4, VAX2,
OR10A3, KPNA2, YWHAZP2, FOXM1, SLC9A3P2, CDC42P3, RP11-216L13.21, DUSP5P1, KRT9, FASN, SH2D2A, PXN, ANKRD63, HOXC9, UBQLN4P1, GAPDHP59, COL17A1, SLC25A5P5, KLK14, AHCY, KRT18P58, PFN1, AMIGO2, RANGAP1, HOXD12,
TAGLN2, EIF4H, HCG4P11, TPX2, SAR1AP1, SPANXB1, RP11-766H1.1, HMGA1, NFE2L3, KRT8P49, ST13P4, CS, TEX19, CTB-60B18.15, OXCT2, KRT18P23, HOXC10, HOXC13, PSPH, RP11-390G14.1, YBX1, LCP1, ZNF280A, HSPD1, CTC-308K20.3,
CPA5, KRT18P11, TUBA4A, KREMEN2, XRCC6P2, GAPDHP65, DAMA-236L13.20, AL109923.1, PPP1R26, CCT6A, GAPDHP25, ERP29P1, HTR6, SETP7, ANKRD52, SHMT2, AC096582.9, HSFX1, PYGL, LAMB3, RP13-395E19.2, HMGA1P8, SLC39A1, HSPE1-MOB4, RP11-33A14.3,
HOXD10, LGALS3BP, TVP23C-CDRT4, ZAR1, RP11-61N20.3, AL590763.16, ATP5F1AP1, NCAPD2, PRNP, RP11-458F8.1, RPS20P2, ULBP3, KRT18P65, PAX2, HMX1, PGAM1, PRR25, TRIP13, AURKA, RPS6KA4, UNC13D, SCRN1, CD44, TIMCCP1, RP11-989E6.13,
MYO1E, PAX7, GOT2, CGB5, NOLC1, GARS1, MED28P1, RP11-244F12.1, DARS2, TIGD3, CYP26C1, KRT8P9, XRCC6, CTD-2135J3.4, PSMD2, NECAB2, GART, COTL1, GOLGA8K, TOMM34, C2orf78, EIF5AP4, SSTR5, CLDN9, RP1-4G17.5
